# Purkinje myocyte development

Organism: Mus musculus
Source: Gene Ontology annotations
Aspect: biological process
Evidence codes: IEA electronic annotation; IMP mutant phenotype; ISO sequence orthology

The process whose specific outcome is the progression of a Purkinje myocyte over time, from its formation to the mature structure. The Purkinje myocyte (also known as cardiac Purkinje fiber) is part of the cardiac conduction system that receives signals from the bundle of His and innervates the ventricular cardiac muscle.

Genes annotated directly (2):
- Dsg2 (desmoglein 2): involved in, IEA; ISO
- Irx3 (Iroquois related homeobox 3): involved in, IMP PMID:26786475

Further genes annotated to more specific terms (1):
Nkx2-5

Identifier: GO:0003165
Synonyms: cardiac Purkinje fiber development
Parent terms: is a ventricular cardiac muscle tissue development; part of His-Purkinje system development
Child terms with annotated genes: Purkinje myocyte differentiation (1)
